18234966-Table3
Homo sapiens, Harmonizome dataset GeneSigDB Published Gene Signatures

Study: PMID:18234966
Link: http://genesigdb.org/genesigdb/signaturedetail.jsp?signatureId=18234966-Table3
Set type: PubMedID
Association: gene-PubMedID associations by PubMedID of publication reporting gene signature
Measurement: association by data aggregation

Genes (25):
GFRA1, POU6F1, FGF6, CCNA1, PROKR1, POU4F3, RAB3C, MARK1, BCAS3, NEUROD1, IGFALS, WNT8A, GRHL1, PLAAT1, BCL7A, FZD5, BIK, CWF19L1, CDKN2A, NPFFR2, VAV2, XPA, RHPN2, POU2F1, MAS1
